# Mastocytosis

Organism: Homo sapiens
Source: Enrichr library Rare Diseases AutoRIF Gene Lists
Set type: genes associated with a disease
Resource: https://amp.pharm.mssm.edu/geneshot/

Genes (100):
ABL1, ACE, ALOX5, APC, APCS, ASXL1, AVIL, BAD, BAX, BCR, BTK, C2, C3, C5, CA2, CALR, CASP3, CBL, CCL2, CD14, CD1A, CD2, CD28, CD33, CD34,
CD4, CD40, CD44, CD5, CD63, CD68, CD69, CD80, CD86, CDA, CEL, CTLA4, ETV6, F2, F3, FAS, FGF2, FGFR1, FIP1L1, FLT3, GAL, GAN, GZMB, HDC, HLA-A,
HLA-C, HP, HRC, ICAM1, IDH1, IL10, IL13, IL18, IL2RA, ITCH, JAK2, KIT, KRAS, LAT, LCK, LYN, MAF, MAL, MITF, MKI67, MPL, MSC, MTOR, MYC, NGF,
NODAL, NRAS, PALM, PCNA, PDGFRA, PDGFRB, PGD, PGF, PI3, PTGS2, PTPN11, RUNX1, SF3B1, SRC, SRSF2, STAT3, STAT6, SYK, TANK, TET2, TG, TNF, TPSAB1, TYR, VIT
